# Depressed nasal bridge (part 1 of 2)

Organism: Homo sapiens
Source: Human Phenotype Ontology gene annotations

Posterior positioning of the nasal root in relation to the overall facial profile for age.

Genes with this phenotype in their diseases (643):
- ABCC9: hypertrichotic osteochondrodysplasia Cantu type (OMIM:239850)
- ACAN (aggrecan): short stature and advanced bone age, with or without early-onset osteoarthritis and/or osteochondritis dissecans (OMIM:165800, 3/9)
- ACBD6: neurodevelopmental disorder with progressive movement abnormalities (OMIM:620785, 24/36)
- ACOX1: Peroxisomal acyl-CoA oxidase deficiency (ORPHA:2971, frequent); peroxisomal acyl-CoA oxidase deficiency (OMIM:264470, 2/3)
- ACSL4: Alport syndrome-intellectual disability-midface hypoplasia-elliptocytosis syndrome (ORPHA:86818, very frequent)
- ADA2: Diamond-Blackfan anemia (ORPHA:124, very rare)
- ADAMTS10: Weill-Marchesani syndrome 1 (OMIM:277600)
- ADAMTS2 (ADAM metallopeptidase with thrombospondin type 1 motif 2): Dermatosparaxis Ehlers-Danlos syndrome (ORPHA:1901, frequent)
- ADAMTS3: Hennekam syndrome (ORPHA:2136, very frequent)
- ADAMTSL2: Dermatosparaxis Ehlers-Danlos syndrome (ORPHA:1901, frequent)
- ADAT3: intellectual disability-strabismus syndrome (OMIM:615286); Intellectual disability-strabismus syndrome (ORPHA:363528, frequent)
- ADGRG6: lethal congenital contracture syndrome 9 (OMIM:616503, 1/4)
- ADNP (activity dependent neuroprotector homeobox): Helsmoortel-Van der Aa syndrome (ORPHA:404448, very rare)
- AFG2A: Microcephaly-intellectual disability-sensorineural hearing loss-epilepsy-abnormal muscle tone syndrome (ORPHA:457351, occasional)
- AFG2B: neurodevelopmental disorder with hearing loss and spasticity (OMIM:619616, 1/25)
- AGA: aspartylglucosaminuria (OMIM:208400)
- AGL: glycogen storage disease III (OMIM:232400)
- AHDC1: AHDC1-related intellectual disability-obstructive sleep apnea-mild dysmorphism syndrome (ORPHA:412069, occasional); AHDC1-related intellectual disability - obstructive sleep apnea - mild dysmorphism syndrome (OMIM:615829, 14/26)
- AIFM1: spondyloepimetaphyseal dysplasia, Bieganski type (OMIM:300232, 4/4); Leukoencephalopathy-spondyloepimetaphyseal dysplasia syndrome (ORPHA:83629, occasional)
- AKT1: Proteus syndrome (ORPHA:744, occasional); Proteus syndrome (OMIM:176920)
- AKT3 (AKT serine/threonine kinase 3): Megalencephaly-polymicrogyria-postaxial polydactyly-hydrocephalus syndrome (ORPHA:83473, frequent)
- ALDH6A1: methylmalonate semialdehyde dehydrogenase deficiency (OMIM:614105)
- ALG3: ALG3-congenital disorder of glycosylation (OMIM:601110)
- ALG9: ALG9-CDG (ORPHA:79328, occasional); ALG9-congenital disorder of glycosylation (OMIM:608776, 1/4)
- ALX4: Frontonasal dysplasia-alopecia-genital anomalies syndrome (ORPHA:228390, very frequent); parietal foramina 2 (OMIM:609597, occasional); frontonasal dysplasia with alopecia and genital anomaly (OMIM:613451)
- AMMECR1: midface hypoplasia, hearing impairment, elliptocytosis, and nephrocalcinosis (OMIM:300990, 2/2); Alport syndrome-intellectual disability-midface hypoplasia-elliptocytosis syndrome (ORPHA:86818, very frequent)
- AMOTL1 (angiomotin like 1): craniofaciocardiohepatic syndrome (OMIM:621192, 1/1)
- ANK1: 8p11.2 deletion syndrome (ORPHA:251066, occasional)
- ANKH: Craniometaphyseal dysplasia (ORPHA:1522, very frequent)
- ANTXR1: GAPO syndrome (OMIM:230740, 4/4); GAPO syndrome (ORPHA:2067, very frequent)
- ARID1A: intellectual disability, autosomal dominant 14 (OMIM:614607, 3/4); Coffin-Siris syndrome (ORPHA:1465, frequent)
- ARID1B: Coffin-Siris syndrome 1 (OMIM:135900); Coffin-Siris syndrome (ORPHA:1465, frequent)
- ARID2: Coffin-Siris syndrome 6 (OMIM:617808, 2/3); Coffin-Siris syndrome (ORPHA:1465, frequent)
- ARL3: Joubert syndrome 35 (OMIM:618161)
- ARL6: Bardet-Biedl syndrome (ORPHA:110, occasional)
- ARSB: mucopolysaccharidosis type 6 (OMIM:253200)
- ARSL: X-linked chondrodysplasia punctata 1 (OMIM:302950)
- ARX: Early infantile developmental and epileptic encephalopathy (ORPHA:1934, very rare)
- ASCC3: intellectual developmental disorder, autosomal recessive 81 (OMIM:620700, 1/11)
- ASH1L: intellectual developmental disorder, autosomal dominant 52 (OMIM:617796, 1/1)
- ASXL1: Bohring-Opitz syndrome (ORPHA:97297, occasional); Bohring-Opitz syndrome (OMIM:605039, 2/6)
- ASXL3 (ASXL transcriptional regulator 3): Bainbridge-Ropers syndrome (OMIM:615485, 1/1)
- ATRX: intellectual disability-hypotonic facies syndrome, X-linked, 1 (OMIM:309580); alpha-thalassemia/impaired intellectual development syndrome, X-linked (OMIM:301040, 1/1)
- AUTS2: autism spectrum disorder due to AUTS2 deficiency (OMIM:615834, 2/2)
- AXIN1: craniometadiaphyseal osteosclerosis with hip dysplasia (OMIM:620558, 7/7)
- B3GALT6: B3GALT6-related spondylodysplastic Ehlers-Danlos syndrome (ORPHA:536467, frequent)
- B3GAT3: Larsen-like syndrome, B3GAT3 type (OMIM:245600, 13/24)
- B3GLCT: Peters plus syndrome (ORPHA:709, occasional)
- BBIP1: Bardet-Biedl syndrome (ORPHA:110, occasional)
- BBS1: Bardet-Biedl syndrome (ORPHA:110, occasional)
- BBS10: Bardet-Biedl syndrome (ORPHA:110, occasional)
- BBS12: Bardet-Biedl syndrome (ORPHA:110, occasional)
- BBS2 (Bardet-Biedl syndrome 2): Bardet-Biedl syndrome (ORPHA:110, occasional); Bardet-Biedl syndrome 2 (OMIM:615981, 2/3)
- BBS4: Bardet-Biedl syndrome (ORPHA:110, occasional)
- BBS5: Bardet-Biedl syndrome (ORPHA:110, occasional)
- BBS7 (Bardet-Biedl syndrome 7): Bardet-Biedl syndrome (ORPHA:110, occasional); Bardet-Biedl syndrome 7 (OMIM:615984, 2/2)
- BBS9: Bardet-Biedl syndrome (ORPHA:110, occasional)
- BICRA: Coffin-Siris syndrome 12 (OMIM:619325, 1/12)
- BLTP1: Alkuraya-Kucinskas syndrome (OMIM:617822)
- BMP2: 20p12.3 microdeletion syndrome (ORPHA:261295, occasional)
- BMPER: diaphanospondylodysostosis (OMIM:608022)
- BMPR1A: Juvenile polyposis of infancy (ORPHA:79076, occasional)
- BORCS8: neurodegeneration, infantile-onset, with optic atrophy and brain abnormalities (OMIM:620987, 1/4)
- BRAF: LEOPARD syndrome 3 (OMIM:613707, 2/2); Noonan syndrome 7 (OMIM:613706, 3/5); cardiofaciocutaneous syndrome 1 (OMIM:115150, 16/17); 1 more
- BRD4: Cornelia de Lange syndrome (ORPHA:199, very frequent)
- BUB1B: mosaic variegated aneuploidy syndrome 1 (OMIM:257300)
- CACNA1C: Timothy syndrome (OMIM:601005); neurodevelopmental disorder with hypotonia, language delay, and skeletal defects with or without seizures (OMIM:620029, 2/2)
- CACNA1E: Early infantile developmental and epileptic encephalopathy (ORPHA:1934, very rare)
- CAMKMT (calmodulin-lysine N-methyltransferase): 2p21 microdeletion syndrome (ORPHA:163693, very frequent)
- CANT1: Desbuquois dysplasia 1 (OMIM:251450); Desbuquois syndrome (ORPHA:1425, very frequent)
- CASK: Early infantile developmental and epileptic encephalopathy (ORPHA:1934, very rare)
- CASZ1: 1p36 deletion syndrome (ORPHA:1606, frequent)
- CBL: CBL-related disorder (OMIM:613563)
- CCBE1: Hennekam syndrome (ORPHA:2136, very frequent); Hennekam lymphangiectasia-lymphedema syndrome 1 (OMIM:235510, 7/7)
- CCDC22: 3C syndrome (ORPHA:7, frequent)
- CCN2 (cellular communication network factor 2): kyphomelic dysplasia (OMIM:211350)
- CCND2: Megalencephaly-polymicrogyria-postaxial polydactyly-hydrocephalus syndrome (ORPHA:83473, frequent)
- CCNQ: syndactyly-telecanthus-anogenital and renal malformations syndrome (OMIM:300707, 1/1)
- CD96: C syndrome (ORPHA:1308, very frequent)
- CDC42BPB: Chilton-Okur-Chung neurodevelopmental syndrome (OMIM:619841, 1/14)
- CDCA7: ICF syndrome (ORPHA:2268, frequent); immunodeficiency-centromeric instability-facial anomalies syndrome 3 (OMIM:616910)
- CDH11: Teebi hypertelorism syndrome 2 (OMIM:619736, 13/19); Branchioskeletogenital syndrome (ORPHA:1299, very frequent)
- CDH2: agenesis of corpus callosum, cardiac, ocular, and genital syndrome (OMIM:618929, 1/9)
- CDK10: Al Kaissi syndrome (OMIM:617694, 6/9)
- CDKL5: Early infantile developmental and epileptic encephalopathy (ORPHA:1934, very rare)
- CDKN1C: IMAGe syndrome (ORPHA:85173, very frequent); IMAGe syndrome (OMIM:614732)
- CEP19: Bardet-Biedl syndrome (ORPHA:110, occasional)
- CEP290: Bardet-Biedl syndrome (ORPHA:110, occasional)
- CEP57: mosaic variegated aneuploidy syndrome 2 (OMIM:614114, 2/4)
- CFAP418: Bardet-Biedl syndrome (ORPHA:110, occasional)
- CHD7: CHARGE syndrome (ORPHA:138, frequent); Normosmic congenital hypogonadotropic hypogonadism (ORPHA:432, occasional)
- CHD8: 14q11.2 microduplication syndrome (ORPHA:261229, occasional)
- CHST3: Larsen-like syndrome, B3GAT3 type (OMIM:245600, 13/24)
- CIROZ: visceral heterotaxy 14 (OMIM:621080, 1/1)
- CLIC2: X-linked intellectual disability-cardiomegaly-congestive heart failure syndrome (ORPHA:324410, occasional)
- COL11A1: fibrochondrogenesis 1 (OMIM:228520); Stickler syndrome type 2 (OMIM:604841, 1/2); Marshall syndrome (ORPHA:560, very frequent); 2 more
- COL11A2 (collagen type XI alpha 2 chain): otospondylomegaepiphyseal dysplasia, autosomal dominant (OMIM:184840, 27/28); Fibrochondrogenesis (ORPHA:2021, frequent); otospondylomegaepiphyseal dysplasia, autosomal recessive (OMIM:215150, 3/3); 1 more
- COL18A1: Knobloch syndrome (ORPHA:1571, occasional); Knobloch syndrome 1 (OMIM:267750, 1/24)
- COL1A1: Arthrochalasia Ehlers-Danlos syndrome (ORPHA:1899, frequent)
- COL1A2: Arthrochalasia Ehlers-Danlos syndrome (ORPHA:1899, frequent)
- COL2A1: Kniest dysplasia (ORPHA:485, very frequent); Kniest dysplasia (OMIM:156550); Platyspondylic dysplasia, Torrance type (ORPHA:85166, frequent); 3 more
- COL9A3: Stickler syndrome, type 6 (OMIM:620022, 2/3)
- CREBBP: Menke-Hennekam syndrome 1 (OMIM:618332, 13/24); Menke-Hennekam syndrome (ORPHA:592574, frequent)
- CRELD1 (CRELD disulfide isomerase 1): Jeffries-Lakhani neurodevelopmental syndrome (OMIM:620771, 1/18)
- CRIPT: Rothmund-Thomson syndrome type 3 (OMIM:615789, 2/2)
- CRLF1: Cold-induced sweating syndrome 1 (OMIM:272430)
- CSGALNACT1: skeletal dysplasia, mild, with joint laxity and advanced bone age (OMIM:618870, 2/3); Desbuquois syndrome (ORPHA:1425, very frequent)
- CSPP1: Joubert syndrome with Jeune asphyxiating thoracic dystrophy (ORPHA:397715, occasional)
- CTCF: CTCF-related neurodevelopmental disorder (OMIM:615502, 2/46)
- CTU2 (cytosolic thiouridylase subunit 2): microcephaly, facial dysmorphism, renal agenesis, and ambiguous genitalia syndrome (OMIM:618142)
- CUL4B: intellectual developmental disorder, X-linked, syndromic, Cabezas type (OMIM:300354)
- CUL7: 3M syndrome 1 (OMIM:273750, 2/2)
- DDB1: White-Kernohan syndrome (OMIM:619426, 1/8)
- DDR2: spondyloepimetaphyseal dysplasia-short limb-abnormal calcification syndrome (OMIM:271665)
- DHCR24: Desmosterolosis (ORPHA:35107, frequent)
- DHCR7: Smith-Lemli-Opitz syndrome (OMIM:270400, 1/1)
- DHX30: neurodevelopmental disorder with severe motor impairment and absent language (OMIM:617804, 1/12)
- DICER1: global developmental delay - lung cysts - overgrowth - Wilms tumor syndrome (OMIM:618272, 2/2)
- DIS3L2: Perlman syndrome (OMIM:267000)
- DLK1: Kagami-Ogata syndrome due to maternal 14q32.2 microdeletion (ORPHA:254528, occasional); Temple syndrome due to maternal uniparental disomy of chromosome 14 (ORPHA:96184, occasional); Kagami-Ogata syndrome due to paternal uniparental disomy of chromosome 14 (ORPHA:96334, frequent)
- DLL3 (delta like canonical Notch ligand 3): Autosomal recessive spondylocostal dysostosis (ORPHA:2311, occasional)
- DMXL2: Early infantile developmental and epileptic encephalopathy (ORPHA:1934, very rare)
- DNA2: Rothmund-Thomson syndrome type 4 (OMIM:620819, 7/7)
- DNMT3B: immunodeficiency-centromeric instability-facial anomalies syndrome 1 (OMIM:242860); ICF syndrome (ORPHA:2268, frequent)
- DOCK6: Adams-Oliver syndrome 2 (OMIM:614219)
- DOK7: Fetal akinesia deformation sequence (ORPHA:994, frequent)
- DONSON: Meier-Gorlin syndrome 10 (OMIM:621528, 1/1)
- DOT1L (DOT1 like histone lysine methyltransferase): Nil-Deshwar neurodevelopmental syndrome (OMIM:621265, 1/9)
- DPF2 (double PHD fingers 2): Coffin-Siris syndrome 7 (OMIM:618027, 3/8); Coffin-Siris syndrome (ORPHA:1465, frequent)
- DPH1: Craniofacial dysplasia-short stature-ectodermal anomalies-intellectual disability syndrome (ORPHA:459061, frequent); developmental delay with short stature, dysmorphic facial features, and sparse hair 1 (OMIM:616901, 8/8)
- DPH2: Craniofacial dysplasia-short stature-ectodermal anomalies-intellectual disability syndrome (ORPHA:459061, frequent)
- DPM1: DPM1-CDG (ORPHA:79322, occasional); congenital disorder of glycosylation type 1E (OMIM:608799)
- DPYD: Dihydropyrimidine dehydrogenase deficiency (ORPHA:1675, occasional)
- DPYSL5: 3C syndrome (ORPHA:7, frequent)
- DUOX2: Familial thyroid dyshormonogenesis (ORPHA:95716, occasional)
- DUOXA2: Familial thyroid dyshormonogenesis (ORPHA:95716, occasional)
- DUSP6: Normosmic congenital hypogonadotropic hypogonadism (ORPHA:432, occasional)
- DVL1 (dishevelled segment polarity protein 1): autosomal dominant Robinow syndrome 2 (OMIM:616331, 9/9); autosomal dominant Robinow syndrome 1 (OMIM:180700, 3/6); Autosomal dominant Robinow syndrome (ORPHA:3107, frequent)
- DVL3 (dishevelled segment polarity protein 3): Autosomal dominant Robinow syndrome (ORPHA:3107, frequent); autosomal dominant Robinow syndrome 3 (OMIM:616894, 3/4)
- DYNC2H1: Short rib-polydactyly syndrome, Verma-Naumoff type (ORPHA:93271, frequent)
- DYNC2I1: Short rib-polydactyly syndrome, Verma-Naumoff type (ORPHA:93271, frequent); short-rib thoracic dysplasia 8 with or without polydactyly (OMIM:615503)
- DYNC2I2: Short rib-polydactyly syndrome, Verma-Naumoff type (ORPHA:93271, frequent)
- DYNC2LI1: short-rib thoracic dysplasia 15 with polydactyly (OMIM:617088)
- EBP: X-linked dominant chondrodysplasia punctata (ORPHA:35173, frequent)
- EDA: X-linked hypohidrotic ectodermal dysplasia (OMIM:305100, 1/1)
- EDAR: ectodermal dysplasia 10B, hypohidrotic/hair/tooth type, autosomal recessive (OMIM:224900, 1/1)
- EDARADD: ectodermal dysplasia 11B, hypohidrotic/hair/tooth type, autosomal recessive (OMIM:614941); ectodermal dysplasia 10B, hypohidrotic/hair/tooth type, autosomal recessive (OMIM:224900, 1/1)
- EED: Cohen-Gibson syndrome (OMIM:617561)
- EEF1A2: autosomal dominant intellectual developmental disorder 38 (OMIM:616393, 2/2)
- EFEMP2: cutis laxa, autosomal recessive, type 1B (OMIM:614437, occasional)
- EIF2AK3: Wolcott-Rallison syndrome (OMIM:226980)
- ELFN1 (extracellular leucine rich repeat and fibronectin type III domain containing 1): Dursun-Ozgul neurodevelopmental syndrome (OMIM:621344, 1/1)
- ELN: Williams-Beuren syndrome (OMIM:194050, frequent)
- EMX2: Normosmic congenital hypogonadotropic hypogonadism (ORPHA:432, occasional)
- EP300: Menke-Hennekam Syndrome 2 (OMIM:618333, 2/2)
- EPG5: Vici syndrome (OMIM:242840, 2/27)
- ERF: Chitayat syndrome (OMIM:617180, 4/4); craniosynostosis 4 (OMIM:600775, 1/2)
- ETFA: multiple acyl-CoA dehydrogenase deficiency (OMIM:231680)
- ETFB: multiple acyl-CoA dehydrogenase deficiency (OMIM:231680)
- ETFDH: multiple acyl-CoA dehydrogenase deficiency (OMIM:231680)
- EXOSC1: pontocerebellar hypoplasia, type 1F (OMIM:619304, 1/1)
- EXTL3: Skeletal dysplasia-T-cell immunodeficiency-developmental delay syndrome (ORPHA:508533, occasional); immunoskeletal dysplasia with neurodevelopmental abnormalities (OMIM:617425, 11/12)
- EZH2 (enhancer of zeste 2 polycomb repressive complex 2 subunit): Weaver syndrome (OMIM:277590)
- FAM20C: lethal osteosclerotic bone dysplasia (OMIM:259775)
- FAR1: Fatty acyl-CoA reductase 1 deficiency (ORPHA:438178, occasional)
- FAT4 (FAT atypical cadherin 4): Hennekam lymphangiectasia-lymphedema syndrome 2 (OMIM:616006, 8/9); Hennekam syndrome (ORPHA:2136, very frequent); van Maldergem syndrome 2 (OMIM:615546, 1/1)
- FBN1: Weill-Marchesani syndrome 2, dominant (OMIM:608328)
- FBXO22: Tayoun-Maawali syndrome (OMIM:621184, 9/14)
- FBXO28: developmental and epileptic encephalopathy 100 (OMIM:619777, 1/1)
- FDFT1: squalene synthase deficiency (OMIM:618156, 2/3)
- FEM1B: neurodevelopmental disorder with behavioral, ear, and skeletal abnormalities (OMIM:621263, 1/5)
- FGF17: Normosmic congenital hypogonadotropic hypogonadism (ORPHA:432, occasional)
- FGF8: Normosmic congenital hypogonadotropic hypogonadism (ORPHA:432, occasional)
- FGFR1: osteoglophonic dysplasia (OMIM:166250); Normosmic congenital hypogonadotropic hypogonadism (ORPHA:432, occasional); Pfeiffer syndrome (OMIM:101600); 2 more
- FGFR2: Beare-Stevenson cutis gyrata syndrome (OMIM:123790, 1/1); Apert syndrome (OMIM:101200, 2/5); Saethre-Chotzen syndrome (ORPHA:794, frequent); 7 more
- FGFR3: hypochondroplasia (OMIM:146000, 2/2); Thanatophoric dysplasia type 1 (ORPHA:1860, very frequent); severe achondroplasia-developmental delay-acanthosis nigricans syndrome (OMIM:616482, 1/4); 4 more
- FH: fumaric aciduria (OMIM:606812); Fumaric aciduria (ORPHA:24, frequent)
- FILIP1 (filamin A interacting protein 1): neuromuscular disorder, congenital, with dysmorphic facies (OMIM:620775, 1/1)
- FLNA: Otopalatodigital syndrome type 1 (ORPHA:90650, very frequent); Otopalatodigital syndrome type 2 (ORPHA:90652, very frequent); otopalatodigital syndrome type 2 (OMIM:304120)
- FLNB: Larsen syndrome (ORPHA:503, very frequent); atelosteogenesis type III (OMIM:108721); atelosteogenesis type I (OMIM:108720, 1/1); 1 more
- FOCAD: liver disease, severe congenital (OMIM:619991, 2/14)
- FOXC1: Axenfeld-Rieger syndrome (ORPHA:782, occasional)
- FOXG1: FOXG1 syndrome due to 14q12 microdeletion (ORPHA:261144, very frequent); FOXG1 disorder (OMIM:613454)
- FOXL2: blepharophimosis, ptosis, and epicanthus inversus syndrome (OMIM:110100)
- FRAS1: Fraser syndrome (ORPHA:2052, frequent); Fraser syndrome 1 (OMIM:219000)
- FREM1: trigonocephaly 2 (OMIM:614485, 1/2)
- FREM2: Fraser syndrome (ORPHA:2052, frequent)
- FRYL (FRY like transcription coactivator): Pan-Chung-Bellen syndrome (OMIM:621049, 3/14)
- FTSJ1 (FtsJ RNA 2'-O-methyltransferase 1): intellectual developmental disorder, X-linked 9 (OMIM:309549, 1/3)
- FUCA1: fucosidosis (OMIM:230000, 2/2)
- FZD2 (frizzled class receptor 2): Autosomal dominant Robinow syndrome (ORPHA:3107, frequent); autosomal dominant omodysplasia (OMIM:164745, 2/2); Autosomal dominant omodysplasia (ORPHA:93328, frequent)
- GABRD: 1p36 deletion syndrome (ORPHA:1606, frequent)
- GAD1: developmental and epileptic encephalopathy 89 (OMIM:619124, 1/11)
- GATA1: Diamond-Blackfan anemia (ORPHA:124, very rare)
- GATAD2B: Severe intellectual disability-poor language-strabismus-grimacing face-long fingers syndrome (ORPHA:363686, occasional)
- GBA1: Gaucher disease perinatal lethal (OMIM:608013); Fetal Gaucher disease (ORPHA:85212, frequent)
- GGCX (gamma-glutamyl carboxylase): body skin hyperlaxity due to vitamin K-dependent coagulation factor deficiency (OMIM:610842, 1/1)
- GJA1 (gap junction protein alpha 1): Craniometaphyseal dysplasia (ORPHA:1522, very frequent)
- GJA5: chromosome 1q21.1 deletion syndrome (OMIM:612474, 5/21)
- GJA8: chromosome 1q21.1 deletion syndrome (OMIM:612474, 5/21)
- GLB1: GM1 gangliosidosis type 1 (ORPHA:79255, occasional)
- GLDN: Fetal akinesia deformation sequence (ORPHA:994, frequent)
- GLI2: holoprosencephaly 9 (OMIM:610829); postaxial polydactyly-anterior pituitary anomalies-facial dysmorphism syndrome (OMIM:615849, 1/1)
- GLI3: Pallister-Hall syndrome (OMIM:146510, occasional)
- GLIS3: neonatal diabetes mellitus with congenital hypothyroidism (OMIM:610199)
- GLUL: congenital brain dysgenesis due to glutamine synthetase deficiency (OMIM:610015, 1/2)
- GMNN: Meier-Gorlin syndrome 6 (OMIM:616835)
- GNAO1 (G protein subunit alpha o1): Early infantile developmental and epileptic encephalopathy (ORPHA:1934, very rare)
- GNAS: Pseudohypoparathyroidism type 1A (ORPHA:79443, frequent); Pseudohypoparathyroidism type 1C (ORPHA:79444, frequent); Pseudohypoparathyroidism type 1B (ORPHA:94089, frequent); 3 more
- GNB2: neurodevelopmental disorder with hypotonia and dysmorphic facies (OMIM:619503, 1/12)
- GNPAT: rhizomelic chondrodysplasia punctata type 2 (OMIM:222765)
- GNPTAB: mucolipidosis type II (OMIM:252500, 1/7); mucolipidosis type III, alpha/beta (OMIM:252600, 1/1); Mucolipidosis type II (ORPHA:576, frequent); 1 more
- GNRH1 (gonadotropin releasing hormone 1): Normosmic congenital hypogonadotropic hypogonadism (ORPHA:432, occasional)
- GNRHR: Normosmic congenital hypogonadotropic hypogonadism (ORPHA:432, occasional)
- GNS: mucopolysaccharidosis type 3D (OMIM:252940, 3/4)
- GOLGA2: developmental delay with hypotonia, myopathy, and brain abnormalities (OMIM:620240, 1/1)
- GPC3: Simpson-Golabi-Behmel syndrome type 1 (OMIM:312870, 1/1)
- GPC4: Keipert syndrome (ORPHA:2662, very frequent)
- GPC6: autosomal recessive omodysplasia (OMIM:258315); Autosomal recessive omodysplasia (ORPHA:93329, very frequent)
- GPX4: spondylometaphyseal dysplasia, Sedaghatian type (OMIM:250220)
- GRIN1: Early infantile developmental and epileptic encephalopathy (ORPHA:1934, very rare)
- GRIP1: Fraser syndrome (ORPHA:2052, frequent)
- GRM7: Early infantile developmental and epileptic encephalopathy (ORPHA:1934, very rare)
- GTPBP2: Jaberi-Elahi syndrome (OMIM:617988, 1/1)
- H3-3A: Bryant-Li-Bhoj neurodevelopmental syndrome 1 (OMIM:619720, 7/33)
- H4C11 (H4 clustered histone 11): Tessadori-van Haaften neurodevelopmental syndrome 2 (OMIM:619759, 1/1)
- H4C9: Tessadori-Van Haaften neurodevelopmental syndrome 4 (OMIM:619951, 1/3)
- HBB: Beta-thalassemia major (ORPHA:231214, occasional); Unstable beta globin chain variant disease (ORPHA:231226, very rare)
- HDAC4: 2q37 microdeletion syndrome (OMIM:600430); 2q37 microdeletion syndrome (ORPHA:1001, frequent)
- HDAC8: Cornelia de Lange syndrome 5 (OMIM:300882); Cornelia de Lange syndrome (ORPHA:199, very frequent)
- HEATR3: Diamond-Blackfan anemia (ORPHA:124, very rare)
- HECW2: neurodevelopmental disorder with hypotonia, seizures, and absent language (OMIM:617268)
- HELLS: ICF syndrome (ORPHA:2268, frequent); immunodeficiency-centromeric instability-facial anomalies syndrome 4 (OMIM:616911)
- HEPACAM: Macrocephaly-intellectual disability-autism syndrome (ORPHA:210548, occasional)
- HES7: Autosomal recessive spondylocostal dysostosis (ORPHA:2311, occasional)
- HESX1: Hypothyroidism due to deficient transcription factors involved in pituitary development or function (ORPHA:226307, occasional)
- HMOX1: Heme oxygenase-1 deficiency (ORPHA:562509, occasional)
- HNRNPR: neurodevelopmental disorder with dysmorphic facies and skeletal and brain abnormalities (OMIM:620073, 1/4)
- HOXB1: facial paresis, hereditary congenital, 3 (OMIM:614744, 1/1)
- HRAS: Costello syndrome (ORPHA:3071, very frequent); Costello syndrome (OMIM:218040)
- HS6ST1: Normosmic congenital hypogonadotropic hypogonadism (ORPHA:432, occasional)
- HSD17B4: d-bifunctional protein deficiency (OMIM:261515, 1/2)
- HSPG2: 1p36 deletion syndrome (ORPHA:1606, frequent)
- HUWE1: intellectual developmental disorder, X-linked, syndromic, Turner type (OMIM:309590)
- HYAL1: mucopolysaccharidosis type 9 (OMIM:601492, 1/1)
- HYAL2: Muggenthaler-Chowdhury-Chioza syndrome (OMIM:621063, 5/5)
- IARS2: cataract-growth hormone deficiency-sensory neuropathy-sensorineural hearing loss-skeletal dysplasia syndrome (OMIM:616007, 1/1)
- IDUA: Hurler syndrome (OMIM:607014); Scheie syndrome (OMIM:607016); Hurler-Scheie syndrome (OMIM:607015); 1 more
- IFT140: short-rib thoracic dysplasia 9 with or without polydactyly (OMIM:266920, 1/1)
- IFT172: Bardet-Biedl syndrome (ORPHA:110, occasional)
- IFT27 (intraflagellar transport 27): Bardet-Biedl syndrome (ORPHA:110, occasional)
- IFT52: short-rib thoracic dysplasia 16 with or without polydactyly (OMIM:617102, 1/1)
- IFT56: biliary, renal, neurologic, and skeletal syndrome (OMIM:619534, 2/6)
- IFT74: Bardet-Biedl syndrome (ORPHA:110, occasional); Joubert syndrome 40 (OMIM:619582, 1/1)
- IFT80: Short rib-polydactyly syndrome, Verma-Naumoff type (ORPHA:93271, frequent)
- IFT81: short-rib thoracic dysplasia 19 with or without polydactyly (OMIM:617895)
- IL11RA: craniosynostosis and dental anomalies (OMIM:614188, 1/2)
- IL6ST: immunodeficiency 94 with autoinflammation and dysmorphic facies (OMIM:619750, 1/1)
- INPPL1: opsismodysplasia (OMIM:258480, 8/8); Opsismodysplasia (ORPHA:2746, very frequent)
- INTU: short-rib thoracic dysplasia 20 with polydactyly (OMIM:617925)
- IPO8: VISS syndrome (OMIM:619472, 1/9)
- IYD: Familial thyroid dyshormonogenesis (ORPHA:95716, occasional)
- JAG1: Alagille syndrome due to a JAG1 point mutation (OMIM:118450)
- JARID2: developmental delay with variable intellectual disability and dysmorphic facies (OMIM:620098, 4/16)
- JKAMP: neurodevelopmental disorder with seizures and impaired intellectual and language development (OMIM:621533, 3/3)
- KAT5 (lysine acetyltransferase 5): neurodevelopmental disorder with dysmorphic facies, sleep disturbance, and brain abnormalities (OMIM:619103, 1/3)
- KAT6B: blepharophimosis - intellectual disability syndrome, SBBYS type (OMIM:603736)
- KAT8: Li-Ghorbani-Weisz-Hubshman syndrome (OMIM:618974, 2/9)
- KCNA1: Early infantile developmental and epileptic encephalopathy (ORPHA:1934, very rare)
- KCNAB2: 1p36 deletion syndrome (ORPHA:1606, frequent)
- KCNE5: Alport syndrome-intellectual disability-midface hypoplasia-elliptocytosis syndrome (ORPHA:86818, very frequent)
- KCNH1: Temple-Baraitser syndrome (OMIM:611816, 6/6); Temple-Baraitser syndrome (ORPHA:420561, frequent)
- KCTD1: scalp-ear-nipple syndrome (OMIM:181270, 3/17)
- KDM2B: neurodevelopmental disorder with congenital cardiac defects and variable renal and ocular abnormalities (OMIM:621474, 1/8)
- KDM6A: Kabuki syndrome 1 (OMIM:147920, 2/3)
- KDM6B: neurodevelopmental disorder with coarse facies and mild distal skeletal abnormalities (OMIM:618505, 3/3)
- KIAA0586: Joubert syndrome with Jeune asphyxiating thoracic dystrophy (ORPHA:397715, occasional); short-rib thoracic dysplasia 14 with polydactyly (OMIM:616546, 1/8)
- KIAA0753: short-rib thoracic dysplasia 21 without polydactyly (OMIM:619479, 2/4)
- KICS2: autosomal recessive intellectual developmental disorder 83 (OMIM:621100, 1/6)
- KIF11: microcephaly with or without chorioretinopathy, lymphedema, or impaired intellectual development (OMIM:152950)
- KIF21A: Fetal akinesia deformation sequence (ORPHA:994, frequent)
- KIF7: Macrocephaly with Multiple Epiphyseal Dysplasia and Distinctive Facies (OMIM:607131, 5/5)
- KISS1: Normosmic congenital hypogonadotropic hypogonadism (ORPHA:432, occasional)
- KISS1R: Normosmic congenital hypogonadotropic hypogonadism (ORPHA:432, occasional)
- KLHL7: PERCHING syndrome (OMIM:617055, 5/5)
- KMT2D: Kabuki syndrome 1 (OMIM:147920, 2/3); choanal atresia-athelia-hypothyroidism-delayed puberty-short stature syndrome (OMIM:620186, 2/9)
- KNSTRN: Roifman-Chitayat Syndrome (OMIM:613328); Combined immunodeficiency with facio-oculo-skeletal anomalies (ORPHA:221139, frequent)
- KRAS: oculoectodermal syndrome (OMIM:600268, occasional); cardiofaciocutaneous syndrome 1 (OMIM:115150, 16/17); Cardiofaciocutaneous syndrome (ORPHA:1340, frequent); 1 more
- KREMEN1: ectodermal dysplasia 13, hair/tooth type (OMIM:617392, occasional)
- KYNU: vertebral, cardiac, renal, and limb defects syndrome 2 (OMIM:617661, 1/2)
- LAMA5: bent bone dysplasia syndrome 2 (OMIM:620076, 2/3)
- LARP7 (La ribonucleoprotein 7, transcriptional regulator): microcephalic primordial dwarfism, Alazami type (OMIM:615071)
- LBR: Greenberg dysplasia (OMIM:215140, 1/3); Pelger-Huet anomaly (OMIM:169400, 1/1); regressive spondylometaphyseal dysplasia (OMIM:618019, 1/2)
- LFNG: Autosomal recessive spondylocostal dysostosis (ORPHA:2311, occasional)
- LGI1: Early infantile developmental and epileptic encephalopathy (ORPHA:1934, very rare)
- LHX3: Hypothyroidism due to deficient transcription factors involved in pituitary development or function (ORPHA:226307, occasional)
- LHX4: Hypothyroidism due to deficient transcription factors involved in pituitary development or function (ORPHA:226307, occasional)
- LINS1: intellectual developmental disorder, autosomal recessive 27 (OMIM:614340, 1/2)
- LONP1: CODAS syndrome (OMIM:600373); CODAS syndrome (ORPHA:1458, very frequent)
- LRP2: Donnai-Barrow syndrome (ORPHA:2143, very frequent); Donnai-Barrow syndrome (OMIM:222448, very frequent)
- LTBP3: geleophysic dysplasia 3 (OMIM:617809, 1/3)
- LUZP1: 1p36 deletion syndrome (ORPHA:1606, frequent)
- LZTFL1: Bardet-Biedl syndrome (ORPHA:110, occasional)
- LZTR1: Noonan syndrome 2 (OMIM:605275, 4/20)
- MAB21L1: Cerebello-oculo-facio-genital syndrome (ORPHA:495875, frequent)
- MACF1: lissencephaly 9 with complex brainstem malformation (OMIM:618325, 1/9)
- MADD: neurodevelopmental disorder with dysmorphic facies, impaired speech, and hypotonia (OMIM:619005, 1/9)
- MAF: Aymé-Gripp syndrome (ORPHA:1272, frequent); Ayme-Gripp syndrome (OMIM:601088, 11/15)
- MAGEL2: Fetal akinesia deformation sequence (ORPHA:994, frequent)
- MAN2B1: Alpha-mannosidosis, infantile form (ORPHA:309282, occasional)
- MAP2K1: cardiofaciocutaneous syndrome 1 (OMIM:115150, 16/17); Cardiofaciocutaneous syndrome (ORPHA:1340, frequent)
- MAP2K2: cardiofaciocutaneous syndrome 1 (OMIM:115150, 16/17); Cardiofaciocutaneous syndrome (ORPHA:1340, frequent)
- MAP3K7 (mitogen-activated protein kinase kinase kinase 7): frontometaphyseal dysplasia 2 (OMIM:617137)
- MAPRE2: skin creases, congenital symmetric circumferential, 2 (OMIM:616734, 1/4)
- MARS2 (methionyl-tRNA synthetase 2, mitochondrial): combined oxidative phosphorylation defect type 25 (OMIM:616430, 2/2)
- MAU2: Cornelia de Lange syndrome 7 (OMIM:621570, 4/19); Cornelia de Lange syndrome (ORPHA:199, very frequent)
- MDH1: developmental and epileptic encephalopathy, 88 (OMIM:618959)
- MECP2: intellectual developmental disorder, X-linked, syndromic, Lubs type (OMIM:300260)
- MED12: blepharophimosis - intellectual disability syndrome, MKB type (OMIM:300895, 5/5)
- MED12L (mediator complex subunit 12L): Nizon-Isidor syndrome (OMIM:618872, 1/7)
- MED13L: Developmental delay-facial dysmorphism syndrome due to MED13L deficiency (ORPHA:369891, occasional); cardiac anomalies - developmental delay - facial dysmorphism syndrome (OMIM:616789)

Identifier: HP:0005280
Synonyms: Depressed bridge of nose; Depressed nasal root; Flat bridge of nose; Flat nasal bridge; Flat nasal root; Flat, nasal bridge
Parent terms: is a Abnormal nasal bridge morphology
